Gene list: C6orf125
Species: Homo sapiens
Database: Enrichr library BioPlex 2017
Set type: proteins that physically interact with the named protein or belong to its complex
Resource: http://bioplex.hms.harvard.edu/

Genes (10):
- CDR2 (cerebellar degeneration related protein 2)
- COX20 (cytochrome c oxidase assembly factor COX20)
- OXLD1 (oxidoreductase like domain containing 1)
- P3H1 (prolyl 3-hydroxylase 1)
- SLX1A (structure-specific endonuclease subunit SLX1A)
- TM2D2 (TM2 domain containing 2)
- TMEM185A (transmembrane protein 185A)
- UQCC1 (ubiquinol-cytochrome c reductase complex assembly factor 1)
- YARS2 (tyrosyl-tRNA synthetase 2)
- YBEY (ybeY metalloendoribonuclease)
